Organism: Arabidopsis thaliana
Source: Plant Cistrome DAP-seq (O'Malley et al. 2016)
Assay: DAP-seq on PCR-amplified, unmethylated leaf genomic DNA
Peaks: 5883
Target rule: peak summit from 1,000 bp upstream to 200 bp downstream of the gene start

Genes with a peak near their start (1881):
AT3G15130, AT3G59240, AT3G45400, LAC17, AFO, APD2, AT5G60520, AT1G57720, AT3G58600, AT3G50210, GNA1, CMT2, ANNAT7, AT5G44760, NFD4, AT2G24410, AT1G56060, LEA4-5, AT3G17845, ARF3, AT1G76200, AT1G55805, AT5G45280, MAP65-9, AT5G51420,
RLP47, SUVR2, AT5G01750, AT3G21130, AT1G21000, AT3G18840, AT4G03115, CYTC6A, AT1G11850, AT3G25600, AT3G28190, AT5G19170, AT1G04340, ATR1, ZPR3, AT2G02890, CCR1, AT3G12100, AT4G03200, AT1G31380, AT5G02990, AT4G25610, AT1G21695, MUB6, AT1G10720,
CLE45, PMM, AT5G39581, SYP42, AT1G04210, E13L3, AHP4, AT4G21660, AT1G76010, AT5G09850, RR18, AT2G33400, AT5G42720, AT3G62120, DDB2, MSL5, AT3G60110, LCR12, AT3G02700, SNRK2.3, AT1G65830, CA2, RPS2, PAH2, MEF18,
MAC5B, HWS, AT3G47180, AT5G50030, AT1G17780, AT2G43440, AT1G04560, TPX2, AT1G47540, AT1G65170, AT2G01900, AT5G10590, RecQl3, AT3G56160, CHX18, AT3G27415, PNM1, MMH-1, AT5G51180, AT3G13830, AT1G35614, AT2G18670, AT1G05700, GSL05, AT1G78520,
NBS1, SRF1, GSTF12, AT2G05320, AT5G47920, AT4G16008, CYP89A6, AT3G13230, AT3G29630, TIL, RWA4, TSK, AT4G33170, AT1G50970, ABCI19, AT1G60820, HB23, AT1G48430, AT5G26180, AT4G12380, SIP1A, AT3G49150, AT1G53705, AT3G43431, AT5G15280,
AT4G05620, AT5G07080, AT1G50575, AT2G24390, CHR34, AT5G40510, AT2G24040, MKK8, AT5G05910, AT3G44765, AT5G37520, GAE4, EMB3111, AT3G20898, AT3G41761, RTNLB3, AT5G10695, AT3G07830, AT5G48710, AT5G26114, AT5G41774, TRFL2, PGGT-I, LCR56, SNL2,
AT1G31080, AT3G22150, HEMD, AT2G24420, AT5G67220, AT1G12990, VAB2, AT5G39390, AT1G19620, SNRK2-8, AT4G35220, AT3G20260, AT1G29952, AT3G12850, MEA, AT5G38250, AT3G16330, AtS40-3, BCA5, AT1G33090, ARF11, HIR1, AT4G16920, AT3G12760, GER1,
ROPGEF8, RR16, AT1G61475, LHCB4.2, HDG7, Tic20-I, AT1G66930, AT5G11730, AT1G35420, AT5G59450, AT2G02720, AT3G54550, AT1G65180, AT4G32785, AT3G60897, PHYE, AT1G28820, CXIP1, AT3G47675, AT4G17098, CASP, SRF6, AT1G29880, AT3G57800, AT3G12955,
AT5G52490, AT1G26450, AT5G23350, AT1G33290, AT5G57345, AT5G26760, AT2G27505, AGG3, AT5G21900, AT1G16905, AT5G39870, AT1G80380, PRMT6, AT5G59600, AT1G23610, AT3G43430, AT1G06360, AT1G64330, EMB3137, AT1G06925, AT1G18486, MIR156h, AT4G35985, AT1G29210, AT2G42960,
SEC3A, AUR2, ABR1, AT2G45610, AT5G02170, LCD, ESK1, AT2G45780, AT2G05803, AT5G26610, HBI1, AT2G01680, AT1G14270, CSLD2, AT5G54540, AT1G04380, TES, OBP3, AT2G42470, SPS2F, AT2G47010, ABCB3, BGLU25, BZIP60, SMAP2,
AT1G50954, AT5G04170, AT1G21340, AT3G10912, DREB2B, AT5G23390, RRA3, AT1G70518, AT1G66820, AT4G05160, AT2G33390, AT5G37200, AT1G78720, AT3G10910, AT1G22510, AT2G35945, NAC052, AT3G41979, AT1G23040, AT2G31940, AT1G23680, AT3G16510, AT1G73860, AT3G26880, AT5G39230,
AT4G37710, AT4G29420, AT1G23052, IMPA-1, AT3G46930, cdc2cAt, HBT, AT5G54940, AT3G44510, CYP718, MCCB, RAP2.11, TET5, AT2G04039, ABS2, AT4G14420, GH9B5, AT3G59250, APL, AT1G04810, AT3G51265, AT2G40600, AT4G35837, AT3G55190, AT4G29110,
GLN1.3, AT3G22720, SSL4, AT5G42010, AT4G35840, AT3G02590, IDH-V, AT1G69325, SIP1, ABCB26, AT4G30662, AT5G17350, AT2G34990, AT3G46800, AT2G44390, ATL63, AT1G53550, AT5G32470, TGA1, CYP96A8, BZIP28, AT1G29110, AT5G37420, CBL, AT2G17442,
GEX1, AT1G49900, MEF22, AT1G75170, AT1G28250, AT2G18860, AT5G38378, SLK3, AT1G10780, AT4G00467, HIT3, SAUR15, AT4G24700, BZIP9, CYP98A9, AT3G61389, AT4G33490, AT1G65030, RFC3, GN, AT1G14250, AT1G72920, PKS2, RPSAb, AT2G42480,
AT1G44820, AT2G37840, AT5G61050, AT5G51840, AT3G43990, AT3G01060, GAMMA-ADAPTIN 1, MIR853, GSL12, ARI4, BG5, AT2G32760, AT1G43630, AT5G40690, AT3G12320, ARF22, CRD1, AT1G22290, ENODL16, CPL5, AT1G63100, AT5G35631, SK21, AT4G19800, AT1G64625,
AT1G22230, TOP1BETA, AT1G03660, AT4G03175, RSH4, AT2G25360, AT4G20430, AT1G12490, TASIR-ARF, AT1G28830, ABCG38, ROC4, AT2G07120, WNK3, AT5G54410, AT1G26680, AT3G51410, GSTU2, AT3G02100, AT5G56060, AT5G53588, AT5G14990, AT1G80470, AT3G54130, AT3G61720,
AT4G10510, AT4G03010, RCI2A, AT2G25990, CPK26, AT3G47480, MSH3, ESP, PME1, SNC1, SKIP6, GLR3.4, AT5G04970, AT2G21760, CML37, AT5G67550, AT3G58400, AT2G01023, AT3G26430, AT5G42090, AT2G38000, AT4G20095, DSPTP1, AT2G25510, AT2G19530,
AT1G32710, AT5G47380, AT3G08490, ZFP11, MYB113, AT5G65440, SSL1, PEX12, AT4G29103, AT5G48560, AT5G08560, AT1G67820, CPK17, AT5G57820, AT5G44973, AT1G32020, SCAMP2, scpl22, SRF4, AT3G30770, AT1G65020, SYTB, THO1, AT5G50140, AT4G38052,
AT4G36610, AT3G60080, AT4G37175, AGP21, AT1G07450, EDR2, AT1G19340, AT4G16070, UBC33, AT3G45670, SYP32, AT1G50580, AT2G24330, AT4G34220, AT1G75510, AT3G54000, AT5G66050, AT4G32060, TAF4B, AT5G46780, AT3G19390, AT5G04000, GLYI8, AT3G52748, RLP21,
AT1G80320, PMT1, AT4G15970, AT3G20850, AT2G35120, AT1G51040, BGLU1, AT1G09300, SPS3F, CYP72C1, AT2G01010, AT5G22660, AT4G10530, AT1G56400, AT2G28870, AT2G24880, AT2G33850, AT1G27620, AT1G17790, AT1G61065, AT5G56890, AT4G27595, AT2G04900, AT5G10290, AT4G38840,
UNE2, AT4G33666, BAM1, GPK1, AT2G44400, AT3G42728, AT2G20320, AT1G69480, AT5G54820, AT4G10430, AT5G21080, AT3G27630, AT2G05430, DL1D, AT5G37430, bZIP4, AT3G28020, AT1G80400, AT2G01020, AT2G03630, AT5G52270, AT5G33370, AT3G04270, AT5G49990, PMSR2,
AT3G19010, AT2G28040, YUC8, AT4G19820, ERL2, AT1G61350, AT5G67640, WOX11, AT2G21640, MES6, AT5G61190, AT4G26490, AT2G23400, AT3G51915, PAI3, AT1G06515, CLT2, AT2G16450, AT2G34290, AT3G52620, AT1G34220, EP1, AT5G35640, AT4G24590, AT3G59068,
ABCG20, AT3G06640, AT5G17580, PHOT1, AT4G22440, CIPK26, XND1, AT1G72880, AT5G28320, LBD25, CMT3, CRR4, AT3G48210, DIN4, AT3G52260, PNP-A, AT4G04404, AT1G53030, AT3G12950, AT2G39782, AT1G64065, AT4G15040, AT4G00290, DCAF1, AT1G33925,
AGL101, AT4G28460, PUP16, SAUR20, AT3G55590, AT3G60450, AT1G52420, AT3G22910, AT3G29300, Iqd4, AT1G77780, GSTU8, AT4G18150, RABA1d, PP2-B12, MLO14, LUL4, AT5G17760, LTA2, EMB2752, STY2, AT5G35375, AT2G38350, RR20, AT1G03640,
AT4G39345, AT3G45040, AT1G20940, AT5G50900, AT3G45955, AT5G11820, AT5G40880, EXO70H3, CuAO1, TPK4, AT3G15420, AT4G13440, Cpn60beta2, NAC023, RHM3, AT4G03620, GSNAP, CRF7, AT5G34870, AT1G10530, APG5, AT4G08550, AT3G50190, RALFL24, AT5G59050,
AT3G11770, RGF7, UGT71C2, AT5G09710, AT5G60070, AT3G28460, AT5G59610, AT5G46950, CLUB, AT5G43390, AT5G50290, IMPA-5, cPT4, AT4G23580, GulLO7, AT4G28790, AT2G27410, AT3G23950, AT1G31950, AT3G10430, AT2G33650, AT5G25340, AT2G15300, AT1G33050, GILT,
TIM50, AT5G16420, AT5G51530, AT5G02210, AT5G08565, AT2G03660, AT5G02760, AT4G01700, AT4G30910, AT3G60760, AT3G19320, G3Pp2, AT2G14760, SLD1, IRX15-L, RBP45B, AT1G42190, NAC13, AT3G10460, SLD5, AT1G24430, NRT1.7, AT2G05790, AT3G14780, AT5G51360,
AT4G22285, AT5G10120, AT1G58602, AT3G51760, AT3G05130, AIG1, PTAC4, AT2G42485, NMD3, XIP1, AT1G32910, CYSA, AT3G06220, TRM31, AT2G07440, AT5G07090, AT3G45510, AT2G02970, AT5G24316, NTRC, AT5G51920, AT5G15110, AT1G50890, AT1G34270, AT5G52780,
AT1G04800, EXPA11, AT1G30670, GH9B15, AT1G66490, AT4G20200, AT5G26740, SRP2, AT1G29465, AT1G74400, AtMT4a, AT1G49210, AT5G46510, AT1G35333, GMI1, AT5G61140, AT3G20490, AT3G20155, AT2G43500, AT5G52480, AT3G52350, AT5G07770, GRF8, AT5G44300, NFS1,
BGLU4, AT3G05327, AT2G15740, AT5G56690, SYTD, AT2G43700, AT3G02670, WIH1, AT5G22890, CYP94D1, AT5G18320, AT1G17620, AT3G46901, AT1G78180, AT3G46920, AT4G18501, AT3G27600, AT1G60080, OEP16-3, AT3G53040, AT3G03770, AT4G00040, AT4G11770, OBP2, AT1G43667,
PEX11D, AT3G58610, UKL3, VAMP727, AT1G11905, AT2G45406, AT5G38396, CRR28, AT2G13840, AT4G13680, LGT9, AT3G08990, FLA15, AT4G11400, AT3G61111, BIGYIN, AT1G13755, AT4G13550, AT4G39700, AT2G24380, AT2G05060, emb2731, AT4G16235, AT5G56020, ASG1,
EXPA24, AT5G42050, AT1G53930, NAC024, IRX14-L, RWA1, AT5G41740, AT1G10090, AT3G28540, AT3G62080, AT3G27640, AT1G64600, GOX1, AT1G79620, AT1G20210, AT4G23090, AT5G37473, AT3G09405, BI1, AT2G33855, NSF, MPK3, AT2G05786, AT5G04700, AT1G19990,
bZIP68, AT2G40205, NCED9, MTM1, AT3G45800, AT3G44760, AT3G45880, AT2G21930, AT1G13920, AT5G57270, AT2G35420, AT4G25433, LAC7, AT1G15450, FBD1, AT5G11990, AT5G25080, AT4G37235, AT5G38570, AT1G12211, AT3G58270, AT2G07020, EMB1895, AT5G59530, AT1G44940,
AT3G28840, AT2G17740, EBS3, AGP6, AT5G51540, AT5G67410, AT5G41780, AT1G31258, AT1G69890, AT5G53590, AT4G02410, SCRL13, RAS1, AT1G28260, SEC1B, NPY3, AT4G15885, AT5G10690, CPK27, AT3G27410, RTFL9, UNE17, AT5G06380, EM1, AT5G01870,
AT4G09647, ECT2, AT4G12980, AT5G26300, AT3G05940, AT2G01780, AT1G50080, AT5G48130, RLP7, AT1G31875, PKS1, JAC1, AT3G21400, AT4G25920, AT5G03668, AT4G15545, HOS3-1, AT4G02170, RUS5, IAA20, AT5G18220, AT2G22821, AT3G30370, AT5G33421, ECA3,
AT5G08540, AT3G52460, GSTU22, IRX1, AT1G12850, AT1G15870, AT1G49100, AT3G26010, AT1G27008, AT3G03610, AT-HSFA5, DRB2, AT1G67856, AT1G29950, PLA2-GAMMA, AT5G46420, AT1G15130, AT4G01760, AT5G53592, AT3G43950, HT1, AT1G10770, AT4G24030, AT3G27027, AT1G04930,
AT2G05420, FUT11, PRPL11, TED6, SKS1, UPL6, ARO4, AT4G36430, LRX1, AT1G53635, ACT11, AT5G24840, AT1G27470, AT1G74300, AT4G31200, AT2G22050, CP29, HIPP21, RGLG2, AT4G34170, AT3G53810, AT3G56610, AT1G61610, CID12, MEE8,
CCC1, BRI1, CID4, AT2G32500, AT1G74545, AT2G20480, TAF11b, AT2G36854, GILP, AT1G75600, AT1G30690, AT5G16360, MYB16, ECP63, LEW1, AT5G59055, CLC-A, AT5G23920, LIL3:2, AT3G51930, OFP3, AT3G30768, AT1G29200, AT3G18670, CIPK20,
AT3G61390, AT2G34670, ZCF37, DOR, XYLT, LigB, CPL2, BAM5, AT4G23350, AT1G09870, OPT5, CS26, IDD12, AT1G69460, AT2G38250, LCR4, AT3G45965, SNRK2.10, AT5G02160, ACP4, AT3G45220, SOT18, PRD3, AT5G24430, AT3G56410,
AT3G17626, PAH1, AT3G58410, AT5G06050, GLR2.4, CIP4, LIP1, AT3G51250, AT3G52605, AT2G40460, AT3G59170, AT3G63360, RIC5, AT3G48390, AT2G32600, AT1G36970, VSR6, AT4G02655, AT3G58230, AT1G33420, ARF15, AT4G20420, CYP96A1, AT3G59455, AT1G07120,
AT1G03230, AT5G01120, AT4G22758, AT3G25855, AT4G04980, GUS2, AT1G33970, GAPB, AT1G58122, CT-BMY, AT3G19184, LHCA3, AT3G24517, AT4G30050, SYP61, AT5G23510, AT4G24610, AT2G34530, ATG8D, AT4G17760, AT4G18340, YLMG1-2, CYC1BAT, ERF8, RID2,
AT5G54420, AT3G09570, CKB3, AT1G21480, AT3G15770, AT3G47540, RR17, AT4G00315, AATP1, AT2G46640, AT1G69550, AT1G27480, MEE66, AT3G49640, UBP14, ATPMEPCRD, AT5G23535, AT3G55550, AT5G56368, AT2G05360, AT3G21755, AT4G26582, AT2G29360, AGP22, KNAT1,
AT4G14820, AT3G16350, AT5G45320, FLA12, AT1G74610, AT1G49420, AT3G05170, AT4G10596, AT3G22980, AT5G48190, AT1G32600, WRKY50, AT4G12050, AT4G00780, GLX2-1, AT3G46870, AT1G18265, NDP1, AT1G49680, AUG4, AT5G17190, AT5G51310, AT5G61390, AT1G60750, AT2G20360,
AT5G19510, KIN11, AT1G74820, CRK7, AT5G38340, AT1G03370, AT5G26840, PUM16, AT5G05880, AT3G08520, SRO3, PP2A, CDI, AT2G02900, AT3G18680, AT4G02425, AT4G34555, ZAT6, ADF6, AT5G23460, AT1G60420, GSL04, AT5G51390, AT4G01703, AT3G59160,
AT1G53220, AT1G01390, SSP4b, NSP5, AT4G16550, AT4G33920, AT1G29700, AGL105, AT3G23310, AT4G13190, AT5G17610, AT4G26550, AT2G35208, CPK34, EXPA10, AT3G55050, AT1G68820, AT2G41415, AT2G29790, AT4G02220, AT1G76050, VTC5, AT5G15390, ATSBT5.2, AT1G18490,
DEG9, ARI16, AT5G49780, AT4G38050, AT2G28590, AT3G23060, AT1G68980, PGM, AT1G29951, AT1G53282, AT2G38580, VOZ2, AT5G03900, AGT2, AT4G39300, AT1G13610, AT3G49305, AT3G10986, PLA2-BETA, UF3GT, AT1G08910, AT5G64780, AT1G03982, AT1G28280, AT5G23170,
AT5G53144, MAMI, AT1G43665, TDX, AT2G01554, GSL8, AT2G38660, AT1G02740, HAM2, VIIIA, AT1G42120, AT5G14995, FAB1B, AT5G54010, HSFA3, AT1G61360, ABCC15, AT2G25980, PPa1, AT2G15590, AT1G62770, AT4G26580, AT1G63855, QQT1, FER4,
AT3G22030, LUL2, ATLIG4, G18F, AT3G52520, SIAR1, AT4G30820, AT5G37050, AT5G16300, CPK25, AT2G15880, SMP1, AT5G50136, PTR4, AT2G15110, AT1G03990, AT5G07340, HCF106, MIR416, UPF3, AT3G05500, AT2G40400, AT2G15710, DYT1, TRM5,
AT4G37225, AT1G31550, AGL57, AT2G18320, AT1G45688, AT2G15345, RUB1, CYP71A26, CYP86C2, SCE1, VPS26B, AT1G29580, AT5G26848, ABCB11, AT5G37410, CRK12, HSF1, CBF2, AT1G13340, AT1G11100, GAUT2, AT2G18193, AT4G30650, AT4G30030, AT4G19250,
AT5G54930, AT5G35370, AT5G52882, SRF7, BGLU18, MYB104, AT5G43520, AT4G13620, AT4G34730, AT1G52140, AT2G17710, AT4G14920, AT2G40860, ABCI12, AT1G10586, PPa5, AT1G61620, HAG1, AT5G10340, APRR8, AT1G52855, MEE21, BEE2, AT5G04160, OTP86,
NF-YB8, AT5G41510, MIR399c, RTM2, AT5G11480, AT3G46080, CAM6, AT4G32390, MS2, PEL1, RAC6, DCP5, XLG1, AT1G74050, AT3G17620, AT1G30350, AT1G47495, EMB1241, AT4G11210, AT3G04150, AT1G74800, ZFP3, ATRZ-1A, MEI1, PP2-B11,
AT5G61400, AT4G27435, AT5G19473, AT3G52345, AT3G58360, UBP18, PHOS32, AT2G39540, AT1G66360, AT1G56555, CLE25, SCL3, PIRL6, CDS5, DCL4, AT4G38350, KOB1, AT2G20495, AT3G50720, AT1G76405, AT3G53470, AT4G30170, AT3G17500, AT5G57410, AT2G16586,
TDF1, AT2G35910, GATA11, AT1G60505, AT1G52600, AT4G34588, GBF6, SAMBA, PTAC3, AT2G24320, AT1G32780, PLP6, AT3G60070, AT3G11350, AT5G56810, LAC12, AT5G64790, ADF4, AT4G23915, AT4G33900, PXY, AT1G50120, AT1G16290, AT1G31940, ZAR1,
AT5G38920, CTL2, GTE3, ARFA1D, AT3G32905, AT5G19850, PEX3-1, PDLP1, AT5G06520, ATL5, AT1G60240, AT4G14190, AT5G42490, AT2G15420, ARV1, AT1G69470, CRK5, TLP1, AT5G48385, XTH10, bZIP7, AGL30, AT4G22580, GIF2, AT4G23510,
AT2G16220, AT2G17110, AT2G33735, AT5G46105, AT1G27260, AT1G62950, bZIP6, AT5G37140, ASAT1, AT4G24170, MOL1, UBC27, AT4G33660, ATMPK13, AT4G13100, GA3OX1, APX6, ETC1, ECT8, AT5G53410, PEPR2, SAL2, AT1G24580, AT1G23890, AT3G50400,
QUA1, AT1G55205, AT1G64910, AT5G23520, AT5G05900, AT3G18180, AT1G64920, AT4G05631, emb2394, AT1G77730, AT5G46130, ARA1, AT2G44600, AT2G07000, AT5G06370, AT3G44130, VSR5, AT5G43020, PGSIP1, AT2G20595, AT5G44770, AT5G42092, AT4G36680, FSD3, AT1G66900,
AT1G11110, EC1.2, AT1G02750, REME1, MIR847, CYP81F3, PARG2, PCNA2, INP1, ARAC9, HB27, AT4G17585, ERF73, AT2G35170, AT1G67000, AT1G44180, AT3G21590, AT3G59260, AT1G52220, SCRL23, AT5G02460, AT5G23840, AT2G18196, AT2G19090, AT5G40080,
AT3G60075, AT5G26250, AT1G50790, AT1G55040, RHL41, AT2G11890, AT5G59540, SEC15A, AT3G52170, PIS1, AT5G20840, AT3G19360, NAC094, AT1G29418, NQR, AT5G61950, AT4G09120, AT5G18970, CKB4, AT2G40120, CYP71B34, HSP1, AT1G13640, MIR168a, AAC3,
AT5G57310, AT5G53780, GSTU18, AT3G60328, AT5G08250, EDA12, KU70, AGL103, AT1G70640, CAX6, AT5G11490, RALFL15, CEN2, AT3G48115, AT2G46620, GAUT7, AT5G60966, AT5G19880, AT1G31670, AT5G10750, AT3G45950, AT1G11920, RP1, AT1G74055, SIP2,
AT5G16010, BASL, AT2G14878, RPS5, BGAL9, RL5, AT3G02710, C/VIF1, AT1G17160, AT3G01010, ORP4A, AT2G26520, CFM3A, PP2-B1, AT1G13750, RPS6, JAZ11, AT1G67020, AT2G29040, AT5G39880, AT1G26970, AT5G56050, AT1G61480, AT1G71140, AT1G01500,
AT3G09110, AARE, HAC12, AT3G47020, AT3G04930, COBL7, CYP89A9, AT1G49980, AT2G36920, AT4G30260, AT1G33170, AT3G21570, AT1G11684, AP19, SGR2, HTA7, UGE1, CRF8, GASA2, AT5G62970, AT5G59670, La2, AT5G41100, MET18, AT1G76892,
AT4G00300, BLH11, GLP10, RPA, CAT9, AT5G60310, A7, AT4G33610, AT3G47080, CRK6, MES1, ANNAT8, GBF4, LAS, AT3G14170, AT3G19330, AT5G52430, AT5G12060, AT4G21630, AT1G58120, AT4G37190, HSFA1E, AT4G32080, AT1G61080, AT1G75720,
AT5G02850, WIH3, AT3G26140, PHB4, AT1G70680, AT2G13295, AT1G19310, AT3G30805, HAF01, AT1G58007, AT2G03010, AT4G31330, AT1G79890, AT5G10570, CYP71B29, AT1G30760, AT2G37600, AT4G22265, AT4G10520, AT1G12855, AT2G24300, cwINV6, AT5G27310, AT3G07820, AT1G01150,
AGO6, AT3G12190, AT1G62840, AT1G78940, AT1G21500, AT2G25500, AT1G66810, ARF20, AT1G68970, AT2G28810, NRT1:2, AT3G08530, AT1G11810, AT4G03590, AT1G48590, AT4G02200, AT1G48315, FLS2, PMR5, AT2G23830, AT5G23160, AT3G26700, AT4G09640, DREB2A, FRS12,
AT2G16870, AT1G69900, DREB19, AT1G61710, CNGC15, AT4G30690, AT1G60570, arpc2b, AT5G39580, EMB2773, AT2G37050, OFP5, PUB54, NAC073, AT4G08160, GAD2, AT3G19235, AT4G28380, AT5G56880, AT1G42980, AT4G05540, ANNAT2, BAM4, AT5G24240, CYP96A12,
AT5G38390, AT2G35920, AT3G13680, AT4G17480, RABB1a, TRE1, AT2G44710, TIP3;1, AT2G41600, MDAR1, AT4G24160, AT1G61770, AT5G37920, AT2G42520, AT1G24062, GATL10, AT1G27610, AT3G58290, AT5G55040, SPO11-2, AT1G07460, AT4G18540, CYCD7;1, SPL3, CYP706A7,
AT5G44950, AT5G60380, AT1G06148, AT5G02385, AT5G40980, AT1G64150, cPT9, AT2G08986, AT2G46490, ABCG2, PERK12, ABCA7, PDE247, AT1G60300, AT1G48440, EMB93, AS2, PDK1, AT2G20597, sks14, AT4G24265, ACS4, AT3G43940, AT5G13880, AT3G02750,
AT2G40990, AT4G05370, AT4G33670, AT5G54370, BAS, AT3G59110, CAX2, AT3G10630, AT5G17700, AT1G35242, AT1G79020, AT3G10250, AT3G46070, AT4G16790, AT2G19290, AT4G03630, AT5G28190, AT2G40310, AT4G37170, AT1G09794, AT1G05330, GC1, AT3G61930, ENODL22, AT1G17500,
FBS3, AT5G27850, GDU2, AT3G49400, SDG38, AT4G03505, ATPMEPCRC, AT1G54860, AT2G01160, HMA5, AT3G19610, AT5G17470, AT3G17140, AT4G17713, BUG22, AT4G28450, AT1G26200, AT4G34770, CPK16, AT1G09460, COBL6, AT5G54000, VSR1, TGA9, AT1G30860,
AT4G15890, AT2G03932, NIP2, AGL56, scpl28, AT1G47885, PAP18, AT5G49320, AT5G38170, AT2G25890, AT3G12775, AT3G16930, AT5G26640, AT4G01810, IQD26, AT3G50290, SRO2, CDPK9, CYP96A14P, AT4G12990, AT1G12320, HCF173, RPL24A, AT4G16765, AT2G33410,
AT1G52490, PLC5, AT1G57565, AT5G17130, GRXS13, AT1G74620, CXE18, HDA18, TIP1;3, KT1, AT3G45500, AT3G41762, ALMT12, OLEO4, AT5G44990, VSR7, AT5G18850, SDH4, DLAH, RTFL8, AT1G23840, MES5, AT5G10730, SDH1-2, AT2G38240,
AT5G22780, AT2G16360, AT2G32820, GPAT2, AT5G66310, AT1G52590, RTFL2, TTL2, AT4G32790, AT4G25550, AT1G04945, BRIZ2, AT3G15430, U1A, AT1G23180, AT5G10110, DREB2C, AT4G01180, DAYSLEEPER, AT1G72620, AT5G26630, AT1G04910, AT2G32550, AT1G65780, AT3G58330,
AT1G77940, GAPCP-2, AT5G03550, FLA21, ST4C, AT2G01021, AT5G37860, AT2G23680, SMO2-1, PHYD, NET1B, AT1G29740, LST8-2, NMT1, AT1G63740, AT5G56790, AT5G42410, ACDO1, TET8, AT2G19320, AT4G39290, AT4G21640, TLP5, AT2G26940, PDLP7,
AT4G24231, TOC33, RKD4, FIP1, AT4G36010, AT1G49730, AT2G16535, Fes1C, AT2G17695, NAC044, AT3G10440, CSLB02, AT2G36410, AT5G15022, PRA1.B5, MGP4, AT3G46890, AT5G44940, AT4G32175, AT1G10717, AT2G30540, AT1G54385, ABO6, RUS2, hemf2,
PUP6, AT3G23325, AT1G31150, AT5G06400, AT3G10350, AOX1C, ENODL11, TLP2, AT1G24000, ZAT7, BLT, AT1G73320, AT2G44130, AT5G48060, AT5G13200, CLE40, AT5G54062, GRH1, CSLB01, AT4G02850, AT1G48610, ICE1, TIM, ATG2, RPN12b,
GSL11, AT1G54870, XBAT35, UBQ9, GOX2, AT5G41685

Regulon: NAC062 binding targets
Family: NAC
Product: NAC domain containing protein 62
GEO sample: GSM1925559
